# Long Incisors MP:0004831

Organism: Mus musculus
Source: Enrichr library MGI Mammalian Phenotype Level 4 2024
Set type: genes associated with a phenotype
Resource: http://www.informatics.jax.org/

Genes (10):
Bcl11b Ccnd1 Fgfr1 Fgfr2 Fgfr3 Fig4 Foxa2 Lpar1 Npr2 Strada
